# Protein Synthesis: Isoleucine

Organism: Homo sapiens
Source: SMPDB, Enrichment Map gene sets

Genes (80):
FAU, IARS1, RACK1, RPL10, RPL10A, RPL11, RPL12, RPL13, RPL13A, RPL14, RPL15, RPL17, RPL18, RPL18A, RPL19, RPL21, RPL22, RPL23, RPL23A, RPL24, RPL26, RPL27, RPL27A, RPL28, RPL29,
RPL3, RPL30, RPL31, RPL32, RPL34, RPL35, RPL35A, RPL36, RPL36A, RPL37, RPL37A, RPL38, RPL39, RPL4, RPL41, RPL5, RPL6, RPL7, RPL7A, RPL8, RPL9P8, RPLP0, RPLP1, RPLP2, RPS10,
RPS11, RPS12, RPS13, RPS14, RPS15, RPS15A, RPS16, RPS17, RPS18, RPS19, RPS2, RPS20, RPS21, RPS23, RPS24, RPS25, RPS26, RPS27, RPS28, RPS29, RPS3, RPS3A, RPS4X, RPS5, RPS6,
RPS7, RPS8, RPS9, RPSA, UBA52

Identifier: SMP0111872
